Organism: Candida dubliniensis CD36
Source: Gene Ontology annotations
Aspect: molecular function
Evidence codes: IEA electronic annotation

Genes annotated directly (2):
- CD36_43080 (uncharacterized protein): enables, IEA
- CD36_63610 (uncharacterized protein): enables, IEA

GO term: mRNA 3'-UTR binding
Binding to a 3' untranslated region of an mRNA molecule.
Identifier: GO:0003730
Synonyms: mRNA 3' UTR binding
Parent terms: is a mRNA binding
Child terms with annotated genes: mRNA 3'-UTR AU-rich region binding (1)
